# epigenetic programming in the zygotic pronuclei

Organism: Bos taurus
Source: Gene Ontology annotations
Aspect: biological process
Evidence codes: IEA electronic annotation

The global programming of epigenetic modifications in the zygote following fertilization. The paternal genome undergoes active DNA demethylation before the first cell division, while the adjacent maternal genome is protected from this process.

Genes annotated directly (2):
- DCAF13 (DDB1 and CUL4 associated factor 13): involved in, IEA
- SUV39H1 (SUV39H1 histone lysine methyltransferase): involved in, IEA

Further genes annotated to more specific terms (4):
ZNF445, DPPA3, STPG4, TET3

Identifier: GO:0044725
Synonyms: chromatin reprogramming in the zygote
Parent terms: is a epigenetic programming of gene expression
Child terms with annotated genes: epigenetic programing of female pronucleus (2); epigenetic programing of male pronucleus (2)
